# Thyroid Nodule

Organism: Homo sapiens
Source: Rat Genome Database disease ontology annotations
Evidence codes: IAGP association of genotype and phenotype; IDA direct assay

A small circumscribed mass in the THYROID GLAND that can be of neoplastic growth or non-neoplastic abnormality. It lacks a well-defined capsule or glandular architecture. Thyroid nodules are often benign but can be malignant. The growth of nodules can lead to a multinodular goiter (GOITER, NODULAR).

Genes annotated directly (5):
- TSC2 (TSC complex subunit 2): IAGP from ClinVar PMID:18792920
- CREBBP (CREB binding lysine acetyltransferase): IAGP from ClinVar PMID:25741868
- TG (thyroglobulin): treatment, IDA PMID:15704609
- TLK2 (tousled like kinase 2): IAGP from ClinVar PMID:25741868
- SQSTM1 (sequestosome 1): IAGP from ClinVar PMID:25741868

Identifier: DOID:9005809
Synonyms: Thyroid Nodules
Parent terms: is a Thyroid Neoplasms
